# Q8IZH1

Organism: Homo sapiens
Source: GTRD 20.06
Method: at least one ChIP-seq meta-cluster of the factor in the promoter, -1000 to +100 bp from the transcription start site

Bound genes (466):
AC005009.1, AC009159.2, AC010387.1, AC025947.1, AC026741.1, AC048383.1, AC051649.1, AC068726.1, AC068790.6, AC073046.1, AC091185.1, AC100791.3, AC103808.5, AC113398.2, AC124276.1, AC125613.1, ACADL, ADARB1, ADORA1, ADRA2A, AFF3, AFP, AGBL5, AGBL5-AS1, AGPAT2,
AGPAT3, AIG1, AK7, AKAP6, AKAP8L, AL117335.1, AL121761.1, AL121768.1, AL161937.1, AL162595.2, AL353608.1, AL392046.1, ALG5, ALX4, AMZ1, ANGPT1, ANKRD20A3P, ANO7, AP003174.1, AP3B1, ARFGAP3, ARHGAP15, ARHGAP26, ARHGAP32, ARHGDIA,
ARHGDIG, ARHGEF1, ARID5B, ARRDC2, ASAP2, ASPHD1, ASXL1, ATM, ATP1B1, B3GNT7, BATF3, BLACAT1, BNIP2, BORA, C1orf174, C1QTNF12, C9, CACNA2D1, CADM1-AS1, CBX4, CCDC117, CCDC178, CCDC92, CCNE1, CCSAP,
CD274, CD63, CD63-AS1, CD8A, CDC50B, CEBPA-DT, CECR2, CEP170B, CERS4, CFAP410, CFAP46, CIMIP2C, CKB, CKS1B, CLN6, CLSTN1, CLYBL, CNNM2, CNPY1, CNR1, COBLL1, COL20A1, COL26A1, COL8A2, COL9A3,
CPTP, CREB5, CREM, CROCC, CRTC2, CRYAA, CSPG4P13, CTIF, CTSC, DAB2, DACH1, DENND1A, DGLUCY, DHX40, DNAAF6, DNAI3, DNM3, DPP7, DST, DTWD1, DUSP23, DUSP4, DYNC1I2, E2F7, EBLN3P,
ECEL1P2, EEF1A2, EFNA5, EHBP1-AS1, ELFN1-AS1, ELOVL6, EML5, EMX1, ENAH, ENDOV, ENSG00000004866, ENSG00000214546, ENSG00000216378, ENSG00000223403, ENSG00000224063, ENSG00000226580, ENSG00000226853, ENSG00000228404, ENSG00000230157, ENSG00000231441, ENSG00000231536, ENSG00000232104, ENSG00000233491, ENSG00000234775, ENSG00000241098,
ENSG00000246100, ENSG00000247317, ENSG00000251604, ENSG00000252850, ENSG00000253623, ENSG00000255139, ENSG00000255336, ENSG00000255730, ENSG00000255864, ENSG00000255872, ENSG00000256717, ENSG00000259579, ENSG00000260007, ENSG00000261226, ENSG00000263252, ENSG00000267121, ENSG00000267269, ENSG00000267395, ENSG00000267750, ENSG00000268869, ENSG00000272195, ENSG00000273571, ENSG00000273596, ENSG00000275613, ENSG00000277583,
ENSG00000279771, ENSG00000281348, ENSG00000281608, ENSG00000281769, EPB41L1, EPHA4, ESRRA, ETV1, EXOSC8, EYA1, EZH1, F7, FAM227B, FAM41C, FAM99B, FGF19, FGFR1, FHL1P1, FLRT3, FMNL1, FMNL1-AS1, FOXA3, FOXD3-AS1, FOXL1, FOXO3,
FOXP2, GATA6, GATA6-AS1, GBX2, GCH1, GGH, GIT1, GLUL, GOLGB1, GPNMB, GRM7, H3-3B, HES2, HES3, HHAT, HHIP, HLF, HNRNPA3, HOXA-AS3, HOXA4, HOXC12, HSPA12A, HSPD1, HSPE1, HSPE1-MOB4,
HTR3B, IGF2, ING1, INTS11, IQCH-AS1, IRX3, ITGA2B, JAM2, KCNMB4, KCNQ2, KCTD21, KITLG, KLF11, KMT2D, LAMA3, LARS1, LFNG, LGR5, LIMS1, LIN28B-AS1, LINC00229, LINC00705, LINC01101, LINC01235, LINC01275,
LINC01523, LINC01569, LINC01972, LINC02239, LINC02454, LINC03025, LMO7, LMO7-AS1, LOC100130587, LOC102546299, LOC124904137, LOC124904403, LOC646012, LRMDA, LRRC4, LSP1, LTBP3, MAP2, MARCHF10, MBD6, MDM2, METRN, METTL15, MIR3169, MIR615,
MLLT3, MN1, MPP3, MPP7, MRPS10P1, MTCO3P12, MTTP, MTX1, MXI1, MYC, NCKAP5-AS2, NEDD4, NEUROG3, NFIB, NFXL1, NKAIN2, NKAIN4, NOL4L, NOTUM, NPAT, NPIPB4, NRBP2, NRXN2, NTNG2, NUDT16,
NUDT16-DT, NUDT4, OGFOD3, OGFR, OLA1, OLFM2, OSBP, OTUB1, OTX1, PAG1, PAN3, PCBP3, PCDH1, PCDH7, PCGF3, PCOLCE, PCOLCE-AS1, PFKFB3, PGAP6, PHACTR3, PKD1P5, PKHD1L1, PLCE1-AS2, PLIN5, PLXNB1,
POLRMT, PPL, PPM1N, PRDM15, PRDM16-DT, PRKAG2, PRSS56, PSEN2, PTCH1, PTGER2, PTHLH, PTPN9, PWWP3A, RAB2A, RAB37, RAB3C, RAB3IL1, RALB, RAN, RASA4, RASGRP3, RBP4, RCN1, RFX3, RFX7,
RGL2, RHOQ, RHPN1, RIC8A, RIIAD1, RN7SKP276, RNA5S13, RNA5S9, RNF39, RNU2-2, RNU6-535P, RNU6-948P, ROBO2, ROCK1, RPH3AL, RPL7P30, RRBP1, RTN2, RTN4RL1-AS1, RUNDC3A, RUNX1T1, SALL4, SAMD11, SATB1, SAXO6,
SEC62, SELENON, SEMA3C, SEMA3E, SEMA4C, SERHL2, SERINC2, SEZ6L2, SH3PXD2A, SHB, SKAP1, SLC12A9, SLC1A3, SLC24A4, SLITRK3, SMARCD3, SMG1P4, SNORD74B, SNX12, SOCS3, SOX18, SOX2-OT, SRCIN1, SRRM3, SSH2,
SSR4P1, ST6GALNAC6, ST7-AS1, ST7-OT4, STAT5B, STAU2-AS1, SULF1, SULT2B1, SYMPK, TASOR, TBC1D16, TBC1D5, TBL1XR1, TCEA2, TCF4, TCF7L1, TCF7L2, TCP11L2, TEDC2-AS1, TEX9, THAP1, THBS3, THSD4, THSD7A, TIMM44,
TLE4, TMEFF2, TMEM181, TMEM218, TMEM260, TMEM45B, TMEM91, TMOD1, TMTC2, TNXB, TPM1, TRIM2, TRMT10A, TRPS1, TSPAN12, TSPAN33, TSPO, TUT4, TXNL4A, UBL4A, ULBP2, UNC13D, USP17L24, USP35, USP53,
VPS13B, WDR74, WEE1, WNT10A, WNT4, ZBED4, ZBTB35, ZBTB46, ZCCHC7, ZNF385D, ZNF385D-AS2, ZNF395, ZNF469, ZNF516, ZNF516-AS1, ZNF664
